RNA cap binding complex
Sus scrofa, Gene Ontology annotations

A protein complex that binds to an RNA cap structure to mediate RNA processing and/or translation initiation.

Identifier: GO:0034518
Parent terms: is a intracellular protein-containing complex
Child terms with annotated genes: nuclear cap binding complex (4); eukaryotic translation initiation factor 4F complex (8)
Aspect: cellular component
Evidence codes: IEA electronic annotation

Genes annotated directly (2):
- NCBP1 (nuclear cap binding protein subunit 1): part of, IEA
- NCBP2 (nuclear cap binding protein subunit 2): part of, IEA

Further genes annotated to more specific terms (10):
NCBP3, EIF4G2, NCBP2L, EIF4G3, EIF4E3, EIF4E, OTUD6B, EIF4G1, EIF4E2, EIF4E1B
